Corticoliberin (CRH)
Therapeutic Target Database, literature-reported target

Gene: CRH
Synonyms: Corticotropin-releasing hormone; Corticotropin-releasing factor; Corticotropin releasing hormone; Corticotropin; CRF; Adrenocorticotropic hormone
Function: Induces NLRP6 in intestinal epithelial cells, hence may influence gut microbiota profile. Hormone regulating the release of corticotropin from pituitary gland.

Drugs by highest clinical status
Investigative: D-Phenylalanine (inhibitor); Alpha-Aminoisobutyric Acid (inhibitor)
